Organism: Homo sapiens
Source: Harmonizome dataset CCLE Cell Line Gene Mutation Profiles
Set type: cell line
Association: gene-cell line associations by mutation of gene in cell line
Measurement: gene mutation by hybrid capture sequencing

Genes (575):
CHL1, NOTCH2, AKAP12, DAPK1, TTL, CPAMD8, ACVR2B, RALBP1, AURKC, FRS2, XPC, DBF4, FAS, JARID2, BMX, KDM6A, PHF3, HIF1A, EWSR1, SIRT1, NRK, LATS2, TRIB1, ROS1, RB1,
ALDH7A1, RBL1, LRGUK, WBP4, CNTN1, MAGEB16, TG, TENM1, HIPK1, TP73, SERPINB1, EIF2AK1, ACACB, BRAF, KLF6, MET, SGK3, CCDC6, CDC42BPA, DCLK2, ELN, HIPK3, FBN2, GLI3, CD40,
AFDN, PLK4, OLFM4, ACKR3, PXK, RASGRF1, DLC1, PRKACB, PML, TEX14, BMI1, HOXD10, ADAMTSL3, PRKD1, TNN, BIRC6, RALA, TMPO, STAT5A, DKK1, TGFBR1, BMP2K, TMEM200A, ROBO1, PHIP,
SMC2, JAK2, AKAP4, AMER1, KMT2C, APBB1IP, KSR1, CYLD, HMMR, EHBP1, NEK1, NAV3, DTX1, EPHB1, TLR3, CERT1, MAP4K4, RBPJ, FLNA, TRIP11, CTNNA2, AAK1, MYO3A, BIRC2, TFRC,
RASA1, PLEKHA5, CHD5, ETV1, FIP1L1, NTRK1, CHEK2, TBX22, BRF2, ALS2, STK3, PPP3CB, CNTN6, PRKAA1, ADAMTS18, ADK, KAT6B, LZTR1, RIF1, OR4E2, GUCY1A2, FZD1, KDR, LRRC7, RHPN2,
TP63, HDLBP, STK39, PRKCA, ERBB2, RPTOR, CDK13, OMG, ADAM29, PAPPA, PGR, MAML3, SCYL3, WEE1, TPR, EPHA3, PPARGC1A, F8, CCND2, PBX1, EIF4EBP1, COQ8A, NTRK3, PDE4DIP, ZNF608,
AGAP2, CDC25A, SULF2, MAPKAPK2, MAP3K1, TRAF2, FBXW7, MMP20, WLS, PDK3, STK32A, HDAC2, KAT6A, CSF3R, FER, MMP2, TTN, XPA, MAST1, ASPH, RAG1, CCNB1IP1, NEK4, VRK2, CDC73,
ABI1, RAPGEF2, LATS1, LRP6, TRIM24, ADGRB3, CSPG4, RPS6KC1, DPYD, MAF, MAP2K5, RAD21, GPC3, CRYBG1, SMURF1, FGF1, AIFM1, NPR1, CASK, HERC2, NCOA1, HSP90B1, RGS22, CYP24A1, ITGA10,
ADGRG4, ADAM28, STK24, NIN, MYH1, PRKG1, TRPS1, RUNX1, PCDH15, STK31, NIPBL, FMN2, PAK1, GOLPH3, IRAK4, GNAS, PIP5K1A, ABCA3, JAZF1, SEPTIN3, MAP3K14, BLK, ISG15, GRIA3, PAX5,
NUTM1, PIK3R1, ITPR2, MAP3K4, AKAP6, ITGB6, CSNK1G3, MYH10, MCF2, SET, ULK4, CREBBP, MYLK3, ATP13A5, MYO18B, CDKL5, MARK4, TNKS2, FGR, STAT3, BRCA2, PRKCQ, TOX, DST, ATR,
VDAC1, BIRC3, CHD9, TEK, BMPR1B, CHEK1, STK26, SLCO4A1, GAK, CCNT1, PAX3, MARK3, ALPK2, TTBK2, GRK4, TRPM6, AKT3, MITF, PCNA, NUP133, KLK3, MAPKAPK3, FBXO43, APC, DGKB,
RNASEL, MYO3B, RECQL4, NR1H2, TNFRSF1A, RBBP8, DRD2, SERPINA12, MAP2K4, TOP2B, ROCK1, PIK3CA, WEE2, DNAH8, JAG2, HEPH, FGFR3, SACS, ARHGEF12, EGF, PREX2, NRBP1, MAP2K1, DYRK1A, NONO,
EDNRA, CYP27B1, MAP3K19, LRP1B, ATRX, TNNI3K, EPHA6, TPM3, PPM1E, SLK, SLC22A15, RBL2, FANCD2, CIT, ADAMTS19, UNC79, TTBK1, ATG9B, CDK1, CDK17, MAP2K3, ARID1A, MTMR11, VHL, DDX10,
ITPR1, COL3A1, KALRN, KDM5A, ADAM10, CLTC, MTOR, GRAMD1B, ADAMTS20, NUP210, PAX7, IFNG, EXT1, MGA, RPS6KL1, AR, MLLT6, TFG, MAML2, KIT, SUZ12, ALPK1, FBLN5, HIPK2, HGF,
COL14A1, CCL4, CDKL3, ITK, CASP8, TLN1, NUDT10, AFF3, NOS2, EDNRB, PIKFYVE, BLM, NF1, BMPR2, RET, NR1H3, RUNX1T1, FANCA, ROCK2, PAXIP1, TNRC6B, ACVR2A, VCPIP1, CDK12, ESR1,
CSNK1A1, MAPK6, CNTRL, PRKDC, MAP3K2, CEP43, SRPK1, ROR1, MSH2, PTPRD, GCNT2, ATP8B1, FBN1, NEK3, STK33, STIL, ERCC6, MMP8, CATSPERB, CTSL, RAD50, TFR2, EIF2AK2, MYLK, GUCY2C,
SCD, OR2L13, MYBL2, EP300, WNK3, USP6, CLK1, TGFB3, ZFYVE9, COPS5, ASTN1, PTPN22, ILK, CSNK2A2, KMT2A, VPS13B, TLR7, DDR2, PIK3C2G, CASP4, NUP153, PIK3CG, MYB, KPNA5, MAP3K7,
LYN, XPO5, ERCC3, MAST2, NR3C1, CSNK1A1L, TLE1, ANKK1, FN1, DAB1, PDGFRA, CYP17A1, RPS6KA3, GLI2, PTCH1, PRG4, DCLK3, THRAP3, UBE3B, RIMS2, CAMK4, KSR2, TCF12, ARFGEF1, PRKG2,
LAMA1, MASTL, PEX5L, GRIN2B, EIF3H, PPARA, AKAP9, SS18, NR4A3, SGK2, DICER1, CTBP2, ZNF331, ERC1, PDK1, SPTAN1, ELAVL1, RPGRIP1, FLT1, CAMK1D, CSMD3, NTRK2, KLK7, NRAS, KCNH2,
PDK4, EPHA4, WIF1, TAF1, HECW1, RUNX2, RABEP1, NUMA1, TNFRSF10B, EGFR, ZNF521, CHD1, EPHA7, TET1, MAP3K5, CAD, MSH3, CHD8, MAPK10, WT1, TNIK, UBR5, CHRNA3, GRIN2A, NCOA2,
MLLT3, CASP1, CDK7, RPS6KA1, STK10, MOS, OXSR1, KAT7, KNL1, PDIK1L, CDC7, ARHGAP29, MSH6, UNC13C, VEGFC, CYSLTR2, GSK3B, PTEN, TNFRSF9, TFEB, MRE11, PALB2, TLK1, GSDME, TESK2,
CLTCL1, CDC5L, SMG1, MARK1, PPP1R3A, ROBO2, MAP3K8, SCD5, DOCK3, LRP2, PRAME, NYNRIN, MCM3AP, EPHB2, PIK3C2A, RANBP17, SULF1, TSSK4, LRRK2, ATP10A, MTCL1, CDH2, MED13L, PIK3CB, ATM,
CDC42BPB, LIFR, GPHN, JAK1, CLK4, VRK3, TP53BP1, TRIM36, HOXA9, PNCK, PIGU, FLI1, DYRK3, TRPM7, NCAM1, ARHGAP26, ETV6, STK17A, FANCM, ITGAV, NKX2-1, KTN1, NOTCH4, DAXX, XPO4

Gene set: JHUEM7
A immortal human uterus-derived cell line cell that has the characteristics: Human uterus endometrial adenocarcinoma cell line. (Cell Line Ontology, CLO_0050876)
